Cell type: Plasmacytoid dendritic cell(pDC), Skin, Head And Neck Squamous Cell Carcinoma
Species: Homo sapiens
Database: CellMarker 2.0
Cell Ontology: CL:0000784
Papers: PD-L1 and ICOSL discriminate human Secretory and Helper dendritic cells in cancer, allergy and autoimmunity. Nature communications 2022 (PMID 35418195)
Tissue: Skin
Condition: Head And Neck Squamous Cell Carcinoma

Marker genes (2):
- HLA-DR: experiment (PMID 35418195)
- IL3RA (interleukin 3 receptor subunit alpha): reported as CD123; experiment (PMID 35418195)
